# Kdm2a (lysine (K)-specific demethylase 2A) (part 1 of 2)

Organism: Mus musculus
Source: TFLink, small- and large-scale evidence

Targets (5210):
Als2, Ndufs2, Ddit4, Btbd19, Gk5, Tmed10, Ubc, Gar1, Thoc7, Mfge8, Utp4, Slc9a8, Rplp2, Dpysl2, Coro2a, Map4k5, Cadps2, Ppp1r12a, Eif1ad, Top6bl, Rasd2, Mrps28, Plcb4, Dcp1b, Bcl11a,
Tmem50b, Gm20422, Rhebl1, Mastl, Syce2, Oxa1l, Ralbp1, Ephx4, Kif12, Sord, Rdh13, Ankle2, Wdr25, Socs2, Ube3a, Arfgef1, Tvp23b, Lsm1, Llgl1, Lingo1, Ss18, Mnmip1, Slc25a28, Tmbim4, Etfa,
Drap1, Ube2d2a, Lrp11, Pex7, Hdhd2, Arnt, Zfp637, Grm2, Mrps10, Tsn, Ube2i, Nemf, Cdipt, Tas1r1, Scamp5, Srcap, Uckl1, Ano8, Stc2, Ggact, Gtf2h2, Pdik1l, Rbfa, Lingo2, Zfp638,
9430015G10Rik, Rps27l, Wdr62, Qrsl1, Chmp2b, Bub3, Cdk8, Fmn2, Nxn, Arhgap42, Yju2b, Tmem126a, Boll, Sephs2, Dhx30, Dram1, Slc22a17, Tm2d2, Ephb4, Ptpru, Hspa4, Tcf3, Me3, Trpm8, Uchl5,
Rnf123, Dcaf17, Tuba1a, Nme3, Cdc42bpb, Dram2, Emc7, Znrf1, Abca1, Sympk, Mphosph10, Unc50, Abcf3, Cnr1, Stk10, Rubcn, Hmgn2, Fgfr1, Tlcd5, Bbx, Napa, D630045J12Rik, Uqcrc2, Hace1, Brpf1,
Celf1, Tubb2a, Gas2l1, Pi4ka, Rab26, Slc10a4, Ext2, Prrt1b, Acaca, Rrp36, Mettl21a, Garre1, Adora2b, Znrd2, Ptprd, Lrrc40, Gsn, Bola3, Slc44a3, Fam89a, Adprh, Dmc1, Vps13d, Mta2, Pym1,
Ccdc148, Slc6a16, Ppp4r1, Marchf10, Dnm2, Nub1, Fndc4, Nrip1, Nutf2, Mesd, Nudt5, Drc3, G3bp1, Pkdcc, Zfp292, Tbp, Slc35g1, Smad5, Dnajc25, Sec14l1, Klf7, Nop16, Pigs, Prdm15, Poli,
Pxmp2, Fam174c, Syn3, Ahnak, Hs3st3b1, Paip1, Fam8a1, Rfx7, Tmem68, Ezr, Dnlz, Mob2, Arhgap12, Maf1, Numb, Prdm16, Clba1, Psme2, Tcta, Mapkap1, Eif4g1, Actg1, Orc2, Sema3f, Anapc11,
Hsf4, B4galnt3, Iqgap2, Zfp688, Fbxo10, Mbd5, Ift54, Trim28, Tcf12, Otub1, Clstn2, Plekhh2, Cntrl, Ppp3cc, Ncoa7, Ino80, Ccnl1, Hyls1, Hemk2, Dap3, Tbc1d9, Mrpl28, Vipr1, Ndufs1, Nbl1,
Chpt1, Ext1, Kif18a, Mpzl3, Brms1, Cystm1, Thrap3, Zrsr2-ps1, Oxsm, Terf2, Map1s, Slbp, Prr29, Acaa1a, Mrpl53, Abhd17c, Trim27, Rgs2, Zeb1, Cabp1, Rrp1, Inpp4a, Tada2b, Trim67, Rell2,
Cpne2, Tgif1, Gpc6, Cep95, Cenpn, Slc26a2, Bcl7c, Gak, Tmem123, Stk11ip, Tmem191, 4930447C04Rik, Myo15a, Cacna1a, Wipi2, Pxn, Canx, Kmt5b, Tprn, Eps15l1, Pglyrp1, Cyth3, Vps8, Cep63, Itga4,
Srprb, Ro60, Fbxo21, Kansl1, Xrn1, Gkap1, Ppp1r3d, Plxdc2, Polr2a, Cdyl2, Flot2, Eed, Synj2bp, Gba2, Acsf2, Ap4s1, Vkorc1, Chd4, CN725425, Mdfic, Tdg, Hif1a, Stard3, Gon7, Plekhm2,
Slc29a1, Lmnb2, Ctu2, Btbd8, Arfgap1, Ttc39a, Spout1, Comtd1, Pofut1, Trp53i11, Slc35a3, C1qtnf4, Hps5, Ccdc17, Gm6871, Tor1a, Kif21b, Gpr160, Crk, Nsmf, Mgme1, Tmem221, Tmco1, Pgbd5, N4bp1,
Vps26a, Cdr2, Rcor1, Rpl12, Wdr45b, Vcpkmt, Pard6b, Mmp9, Eprs1, Smurf2, Tmem198b, Gm8108, Cenph, Isy1, Oscp1, Dhx40, Slc25a32, Atg16l1, Znfx1, Atp8a1, Secisbp2, Mrps17, Nobox, Tmem223, Dot1l,
Anks1b, Slc6a17, Pskh1, Cmtm6, Otulinl, Alkal2, Cdc123, Hmgb1, Snx13, Polr2i, Slc37a1, Drosha, Snx12, Csnk1e, Prss45, Pfdn4, Nr1h3, Naa12, Yjefn3, Yaf2, Prpf40a, Mta3, Pex3, Pdia3, Tsc22d1,
Trmt112, Nbeal2, Akr1b1, Eva1c, Eln, Cds1, Itgb4, Jdp2, 1810010H24Rik, Smcr8, Trp53inp2, Hsbp1, Eif1a, Tmem230, Zfp872, Gpx1, Ddx55, Pafah1b3, Usp1, Cnn3, Zfp82, Chka, Hip1, Adamts15, Mcl1,
Plpp5, Bola2, Evc, Irx3, Mest, Fam227b, Relt, Kcng3, Spc24, Arnt2, Plaa, Atf3, Pgap1, Nefm, Ston2, Ptbp1, Bmi1, Exosc1, Rnf152, Tmprss3, Dusp15, Rgs6, Dgka, Rhoc, Cd164,
Carmil3, Myo19, Fam168b, Reln, Il3ra, Rpl18, Ist1, Podxl2, Ca4, Ctbp2, Sorl1, Hnrnpf, Mcee, Gm20390, Frat2, Timm10b, Syvn1, Slf2, Xpnpep1, Ube2j2, Tmem109, Zmiz1, Nfix, Ranbp10, Prox1,
Vldlr, Pih1d1, Trim3, Tmem198, Dux, Med18, Arl15, Pkdrej, Stoml2, Leprotl1, Diaph2, Nek9, Macf1, Trafd1, Pemt, Ptprt, Prkar2a, Rprd1b, Fkbp4, Fndc11, Ranbp9, Bmp8a, Sgo2b, Clptm1l, Surf6,
Scrt1, Mrps27, Zkscan6, Alkbh3, Cryzl1, Zranb1, Pvr, Mme, Brca2, Pold3, Arhgap26, Nsun2, Cers2, Arl6ip4, Elp6, Map3k5, Nnat, Slc35h1, Rnf4, Dis3l, Esco1, Spag5, Pbrm1, Ramp2, Ncapg2,
Cyrib, Chrna7, Zbtb9, Ogfod3, Meiosin, Dennd4b, Gcn1, P4htm, Bag4, Myo6, Kcnq4, Calm3, Scamp2, Dennd6a, Lrrc56, Specc1, Prkd3, Stmn1, Rpp14, Gm10840, Klhl32, Acd, Klf11, Ankfy1, Calu,
Ap5m1, Hmg20a, Prr18, Vipr2, Nrep, Zcchc4, Ccser1, Zscan2, Bach2, Zfc3h1, Ubn1, Spesp1, Vps54, Arhgef19, Ap5z1, Dbr1, Ppm1f, Brd3, Peli1, Gatad1, Ubac1, Tsen54, Nars1, Gpr12, Fcor,
Letm1, Mok, Uxs1, Tubd1, Pcid2, Mbd3, Isg20l2, Klf9, Stac2, Commd1, Lbr, Palb2, Retreg3, Larp6, Ndel1, Crlf1, Pi4kb, Abca2, Chpf2, Itch, Plch2, Otud4, Strn3, Triobp, Snx19,
Ulk4, Yy1, Mims1, Sh3rf3, Miga1, Ccnb2, Arap1, Lrrc59, Syngr1, Drd1, Ints12, Chchd1, Cdc40, Dzip3, Pstpip1, Wnt7a, Opa3, Rnf146, Ppp1r3c, Scaf11, Usp36, Gm5475, Flt3, Arl5b, Eif3a,
Hus1, Adcy3, Sh3rf1, Ctdspl2, Rbm43, Grsf1, Scly, Gulp1, Trex1, Atp6v0a2, Ank1, 4930408O17Rik, Ahsa2, Sprn, Tnfaip3, Ajuba, Map3k7, Erich1, 1110004F10Rik, Rspo3, Nop2, Rassf7, Atf5, Cenpl, Nr6a1,
Sec24d, Cpe, Tspan2, Mgat4b, Snx5, Ormdl3, Sirt1, Cnep1r1, Prkar2b, Twnk, Dvl3, Smpd4, Timm17a, Aqp6, Zbtb25, Tubgcp4, Oplah, Pnpla6, 4931422A03Rik, Pde1b, Slc37a4, Cct4, Hs6st3, Fbxl18, Tram1,
Fzd10, Ap3b2, Slc2a3, Sptssa, Ube2d1, Pdxk, Cnot7, Actn2, Gchfr, Capzb, 2410002F23Rik, Net1, Gpc1, Usp11, Hikeshi, Sbk1, P4ha2, Eef1d, Rnf166, Tmem222, Slc2a1, Mrps24, Cdk11b, Ccne1, Kiz,
Rab32, Ier5, Rbl1, Gm9925, Rara, Tmem87b, Senp3, Brap, Atp5mg, Klhl28, Rasgef1a, Ankrd16, Tmem266, Puf60, Wdr41, Tcerg1l, Exosc9, Wnk4, Nckap1, Slc39a6, Tfeb, Dusp26, Eif4g3, Nufip2, Kcnab2,
Cog4, Actrt3, Vps51, Tbc1d17, Atxn2l, Gcat, Mroh5, Cep135, Anapc1, Lag3, Spast, Slc7a1, Ap1g2, 8030474K03Rik, Clcn3, Tubb4b, Sncb, Ppp1r35, Khsrp, Fgf20, Sesn1, Chek1, Slc25a22, N4bp2l1, Mccc1,
L3mbtl3, Noa1, Prkar1b, Stau2, Gatad2b, Lyrm2, Crlf2, Pkn1, Epb41l4b, Arid1a, Zfp696, Gm10941, Cdh22, Purg, Zfp142, Hells, Pm20d2, Ppib, Cop1, Yif1b, Mix23, Hmg20b, Ppm1d, Tmem248, Prmt7,
Bcr, Palld, Pias3, Smg7, Uck2, Igdcc4, Zfp597, Kirrel1, Ube2t, Abca3, Zmynd11, Rpl35, Calm1, Xpo7, Glb1l, Tmem79, Tmem9b, Nxph3, Tbc1d14, Rbm33, Depdc1b, Fam78a, Tpmt, Ubxn2a, Ogfod2,
Camk2b, Ccdc50, Pkp1, Bcl7a, Mael, Tuba4a, Zmym6, Galnt9, Polr3k, Ppp6r3, Adam11, Fgd4, Cirbp, Dnajb3, Klhl18, Zfp580, Riox2, Fbln5, Grtp1, Elp1, Hgsnat, Septin8, Preb, Kcna2, Myadml2,
Smyd5, R3hcc1, Foxred1, Lsm14b, Patz1, Capn1, Atp5f1a, Iqsec1, Frrs1l, Gpr85, Ifngr1, Zfp180, Dusp7, Chd1, Abhd3, Cmpk1, Bbs10, Nubp2, Trim47, 4930535I16Rik, Tmem101, Nedd4, Brix1, Vps13a, Ccl25,
Smim10l1, Prkdc, Gpr6, Prdx5, Smu1, Gan, Orai3, Scarb2, Thoc2l, Fgd6, Kdm1b, Arpc3, Hspa5, Akr7a5, G3bp2, Bclaf1, Zmat3, Sub1, Ppp1r15a, Zfp346, Sphk2, Hapln4, Flcn, Ktn1, Bin2,
Bsn, Speg, Ccpg1, Sptan1, Zbtb2, Plcb3, Stim2, Tmem97, Lrrc75a, Fam169b, Nek4, Efna5, Echdc2, Jarid2, Zfp958, Ccdc149, Adamts8, Fbxl17, Rasgrp1, Ap1m1, Selenos, Chmp7, D430041D05Rik, Eps8, Htr6,
Cdyl, Pmpca, Strbp, Gtf2e2, Dnajc11, Haus2, Trmt1l, Sdhaf2, Mvb12b, Armc7, Thnsl1, Tmem178b, Uggt2, Uhrf2, Tmem18, Letmd1, Rprd2, Ptch1, Ngb, Map7d2, Slc6a15, Zfp703, Sec23b, Mcc, Cenpm,
Dtnb, Prdx6, Cmtr1, Dusp12, Fbxl3, Azin1, Gars1, Hs3st1, Arhgef12, Prmt5, Snrk, Myl4, Sdk2, Bcar1, Gnpat, Ccdc102a, Dnajc3, Tmem258, Ldlrad4, Cenpt, St3gal5, Amigo1, Tlk2, Ppp2cb, Rab6b,
Atic, Rpl9, Rab1a, Nsmce2, Kptn, Adamts18, Ncald, Fnbp1l, Wwp2, Zbtb46, Rit1, Snx30, Strada, Snw1, Gm3336, Epha2, Agap1, Tsc22d2, Fhl4, Zdhhc14, Malsu1, Lyzl4, Fkbp15, Adk, Odr4,
Oser1, Mrps6, Hfm1, Synj1, Dhx32, Gpalpp1, Eaf2, Phf7, Agl, Ccdc171, Aldoa, Ppp1r1b, Ankrd2, Pigl, Xylt2, Sack1d, Galnt17, Slc25a39, Ikbkb, Ddx39a, Cdc25b, Dek, Prdm1, Kif1a, B4galt7,
Zfp518b, Entr1, Rxylt1, Dusp16, Dffb, Cldn34c1, Mov10l1, Homer2, Lgr4, Spsb3, Asxl3, Nsmce4a, Rgs19, Kcnk15, Stk17b, Lmtk2, Aloxe3, Cdc14a, Rbmxl2, Inpp5k, Sec61a2, Camk1d, Tfam, Rab5if, Mcoln1,
Pogz, Kcnc1, Tgs1, Mcm7, Edn3, Efnb2, Zfp9, Xpo1, Hyou1, Naa16, Ehmt1, Nphp4, B9d1, Enkur, Tnks, Rhbdf1, Wwc2, Zdhhc7, Vat1l, Kcnma1, Rock1, Tsc1, Adh5, Fbxo39, Stau1,
Mtdh, Exo1, Nacc1, Lonp1, A530084C06Rik, Ebag9, Dbndd2, Psma7, Eftud2, Rhot2, Spag1, Akap7, Ciz1, Gabrb3, Lamc2, Rad18, Lsm7, Lrp2, Naa10, Picalm, P3h2, Polr1d, Polm, Zyg11a, Krit1,
Upf3a, Bax, Cox15, Cdan1, Lztr1, Anp32a, Slc5a3, Dzip1l, Maf, Eloa, Men1, R3hdm2, Bmp7, Zfp799, Ddias, Rbak, D930048N14Rik, Arhgef10, Sfswap, Mettl8, Osgin2, Rnf115, Pgrmc2, Cercam, Emc3,
Med8, Six5, Actr2, Hs6st2, Pdss1, Sh3pxd2a, Chaf1b, Fam171a1, Mfsd11, Slc15a4, Vps36, Fbxw2, Rims3, Gatc, Snrnp40, Fyn, Zdhhc12, Akt3, Gphn, Ppm1h, Sft2d2, Cpsf4, Rabepk, Fbxo11, Syt7,
Snrnp200, Pinx1, Zfp277, Gm49486, Slc35a1, Zcchc17, Cdk9, Cep126, Slc47a2, Sema6b, Ccdc117, Galnt2, Grin2b, Rasl10b, Atg101, Nudt9, Btf3l4, Prr36, Nck1, Rwdd4a, Trmo, Rrm2, Stat3, Pdpk1, Abhd15,
Krt12, Hipk3, Cog8, Tspan18, Stil, Ash2l, Misp3, Rpl21, Fat4, Tsen15, Tmem42, Lrp1, Tmem185b, Sde2, Spata33, Slc1a2, Sar1b, Eef1akmt1, Aarsd1, Ano7, Plcl2, Tapt1, Adck2, Arl6ip6, Fbxo45,
Dennd10, Cers5, Npepl1, Ptbp2, Agpat3, Nup133, Pdxdc1, Dennd5a, Entpd6, Spata3, Enoph1, Popdc1, Sem1, Nat8l, Asap1, Degs1, Shfl, Nlgn1, Acad10, Ankrd17, Zfp513, Zim1, Impa1, Cyb5b, Rab11fip3,
Tdp2, Ankrd24, Rapgef1, Ap3s2, Chrd, Sgk3, Ccdc62, Pde7a, Pfdn5, Zfp451, Cbx8, Ppp1r13b, Rnf31, Kiaa0895, Cnot6, Pnpla8, Uhrf1, Wnt3a, Macir, Kctd9, Gde1, Hdac7, Prkcb, Dyrk1b, Sh3bp2,
Tut1, Naglu, Zfyve19, Grb10, Rrp7a, Uba6, Cadm2, Pprc1, Yap1, Larp4b, Pex5, Ctcf, Lnpk, Gm21985, Hnrnph1, Aldh18a1, Blm, Adck5, Aktip, Gins3, Ppp1r16b, Atp2b1, Slc12a4, Vps37b, Chd1l,
St3gal2, AU041133, Tmem200b, Pbld2, Metrnl, Cdc25c, Acot4, Tert, Fut8, Nkx3-1, Nusap1, Pyroxd1, Fnip2, Nt5c3b, Jmjd8, Alpl, Ago3, Ppme1, Insl3, Shmt1, Gtf3c3, Fam47e, Phkb, Fbrsl1, Zfp653,
Tpgs2, Piezo1, Galnt10, Radil, Topbp1, Irs2, Ahctf1, Ndufa9, Tfcp2l1, Paqr3, Hnrnpd, Cggbp1, Rasal1, Cenpp, Jakmip1, Tfb2m, Aasdh, Nox4, Sec61b, Stx5a, Pik3c2b, Cox8c, Tktl2, Tmc6, Dhrs11,
Nos1ap, Cyyr1, Tac1, Ssu72, Bud13, Ormdl1, Ctdspl, Adamts14, Ccnjl, Ube2f, Gm10190, Prnp, Zfp882, Rhog, Man1c1, Dll1, Clptm1, Tmem170, Fubp1, Chst11, Fzd8, Ly6e, H4c1, Rad9b, Ung,
Zkscan8, Rb1cc1, Toe1, Tmem63b, Ppara, Ift80, Ddb2, Eif2b3, Psmb3, Ngrn, Syne1, Moap1, U2surp, Mib2, Shisal2a, Aldh3a2, Ggt7, Inf2, Galk1, Hrh3, Wee1, Paip2b, Mapk8ip3, Spart, Qki,
Rbm4b, Oxr1, Ptbp3, Glcci1, Usp21, E2f7, Pex1, Hp1bp3, Kctd1, Sh3bgrl2, Usp6nl, Jagn1, Lsm10, Grin1, Bicc1, Ndufb10, Clhc1, Srd5a3, Sfmbt2, Samd1, Med13, Fchsd2, Polr2l, Ube2k, Adrm1,
Ankrd13d, Spred1, Acap3, Ptf1a, Bop1, Disp1, Slc72a1, Mroh8, Gpbp1l1, Dipk1a, Thsd7a, Surf1, Slc25a40, Prdm9, Cfap97, Naa30, Ube2q2, Vps39, Pard3, Irak1, Cenatac, Ece2, Ssh3, Cspp1, Pcnx3,
Tmem263, Kdm7a, Ccbe1, Xbp1, Noc4l, Mtmr12, Rps29, Pnldc1, Tmem240, Bdh1, Zfp961, Spdye4b, Grpel2, Laptm4b, Icam5, Gnai3, Bri3bp, Psma5, Ppp5c, Snapc2, Ccnd3, Chrna4, Ccdc127, Wnt10a, Zfpm1,
Sbds, Cyb5d2, Mettl6, Esf1, Nfat5, Dnajc2, Tspan15, Jkamp, Pus3, Lpar3, Ahi1, Zscan25, L3hypdh, Polr3c, Zkscan3, Luc7l, Psmd1, Pnrc2, Atp11b, Ing1, Ylpm1, Samd4, Smyd4, Caprin2, Tmc8,
Hs3st2, Gsk3b, Lypla1, Myo9b, Dnajb14, Slc35a4, Bcas2, Metap1d, Shisa6, Mpv17, 6430548M08Rik, Fam3c, Map3k3, Fbxo33, Gpcpd1, Gm21974, Rpl19, Rcn1, Epb41l1, Eif2s2, Mdn1, Rnf207, Gm37388, Mras, Trappc3,
Zc3h18, C730034F03Rik, Mcm6, Slc22a23, Hmgxb4, Dnase2a, Hes5, Zfp560, Ece1, Zfp507, Gsx1, Tbx4, Cic, Shd, Rbbp6, Akr1a1, Sertm1, Lmo7, Zc3h10, Ftsj3, Stat6, Cldn12, Epc2, Zfp593, Harbi1,
Il17d, Eif4h, Kcnq2, Exosc2, Foxk2, Ccdc88a, Decr2, Stxbp6, Usp25, Lrsam1, Hexa, Pipox, 1810024B03Rik, Zdhhc3, Odad4, Nrbp2, Pcmtd2, Cdc26, Fyttd1, Rab30, Ccdc73, Top3a, Ccdc51, Plekho1, Psmc3ip,
Prkag2, Wdr81, Ccnl2, Arid5a, Dcaf11, Kcmf1, Ncln, Cobll1, Ice2, Henmt1, Cnih3, Erh, Prcp, Lig4, Ndufv1, Zdhhc5, Stam2, Ykt6, Mrpl43, Reep2, Rps8, Adam10, Card10, Cpne8, Slc4a3,
Gpr108, Ltv1, Rnf114, Fbxl13, Cox5a, Insm1, Phb2, Mgat5, Kdm4d, Camkmt, Xkr4, Slc11a2, Ccnb1, Nde1, Nemp1, Rusc1, Orc6, Itgb1, Gnpnat1, Tars2, Tyw1, Srsf2, Necap2, Alad, Tacc3,
Sumf2, Pip4p1, Vegfa, Spc25, Sh3bgrl3, Teddm2, Cnot11, Lss, Zfp619, Exosc8, Plxnb1, Dnajc14, Iqch, Styxl1, Gmppb, Thsd7b, Slc12a6, Zfp248, Tenm2, Ubxn6, Safb2, Mal, Sh3pxd2b, E2f3, Brd7,
Luc7l2, Gm9949, Srsf9, Slc1a4, Zfp235, Bbof1, Acp6, Zdhhc21, Cep295, Fbxw5, Slc35e2, Lrrc8d, Mif4gd, Stox1, Ripor1, Dgkh, Mast3, Mdm4, Slc10a7, Wnt4, Cdh4, Ier5l, Usp40, Rabgap1, Gen1,
Ctsd, Psmc3, Rab5b, 3110070M22Rik, Myg1, Npc1, Fbf1, Msmo1, Rasa2, Polr1b, Mdga1, Nek11, Cenpx, Tbc1d20, Slc25a46, Als2cl, Mapk8ip2, Brip1, Far1, Ccdc116, Klf16, Mapk14, Morn4, Lcor, Mgst3,
Ptgr3, Skil, Nadk, Zfp853, Wdr90, Ndufa12, Sin3a, Jmjd1c, Klf10, Mtg1, Ripk1, Exog, Hmgcr, Vdac1, Trp53rka, Psd4, Oprm1, Hpn, Marveld2, Fancd2, Katnbl1, Map4, Cyb561d1, Psmd11, Lrmda,
Tdrkh, Rab43, Oxct1, Cdk5rap1, Hadha, Sall4, Nid2, Phf14, Wnt2b, Mfn1, Pagr1a, Mro, Txn2, Matk, Dsn1, Ica1l, Gpbp1, Dstyk, Dpm1, Skic8, Stam, Zcchc14, Lrrfip2, Fzd4, Nagk,
Tmcc1, Auts2, Rimklb, Rfc4, Atg4b, Smim10l2a, Tspyl1, Rab3ip, Trak2, Nedd8, Spint1, Kdm6b, Ovol2, Alg1, Ptprm, Cdk5rap3, Rrp1b, Acat3, Fbxl9, Nup42, Vwa8, Lpgat1, Abr, Nfatc2, Atn1,
Mettl26, Smad7, Dnajc19, Pms2, Zfp68, Stk16, Ascl4, Rfx3, Ift56, Rab8b, Blcap, Hes1, Tmem267, Ppp4r3b, Mettl23, Bbs5, Tut7, Gm10699, Cdh2, Med16, Rtn4, Lamb2, Ttc4, Irak3, Adam17,
Slc6a7, Flvcr1, Rxra, Kmt2e, Ybx1, Dipk1c, Fth1, Upp2, Napb, Susd1, Stpg1, Mterf2, Lsm12, Brf2, Tcp11l2, Ik, Kdg4, Ap1g1, Gm3625, Wasl, Ccng2, Ipo7, Eif4g2, Brd8, Rrm2b,
Phlpp2, Nras, Snrpb, Mpped1, Rabif, Zfp148, Ccnh, H13, Zfp687, Ifrd1, Mrps9, Vamp2, Gse1, Phf13, Anapc7, Prkacb, Prkaa1, Mri1, Creld1, Sccpdh, Cs, Tesmin, Plcb1, Cul3, Camta1,
Ap5s1, Prob1, Cbx2, Pdp1, Ramac, Cygb, Etfdh, Pttg1, Med9, Rnf212, Wdr4, Thada, Epm2aip1, Zbtb38, Uggt1, Tmem9, Lias, Slc9a5, Ss18l1, Haus8, Cnnm2, Ddx46, Rcor2, Chmp5, N4bp3,
Ttll7, Phip, Gm29427, Siral2, Mrps2, Ric3, A730071L15Rik, Polr3gl, Pdgfa, Taf5l, Elavl4, Macroh2a1, Alox5, Sec31b, Pten, Atp7b, Cdt1, Prrt2, Chmp6, Hnrnpa2b1, Nup214, Kat6a, Xpo6, Ap4m1, Zscan12,
Ypel1, Caap1, Pou2f2, Ano4, Ahcyl1, Fam98c, Zkscan17, Nthl1, Kdm1a, Zfyve21, Snx17, 9530068E07Rik, Magi2, Tbc1d1, Slc27a2, Fbxl16, Kat7, Cbfa2t2, Jun, Man1b1, Arhgef4, Mroh1, Tmbim6, Ube3b, Hacd1,
Rab34, Ripply2, Acss2, Notum, Nudt19, Dpp8, Maneal, Cmtm1, Hexim2, Elovl5, Bod1, Sos1, Pkn3, Rnf128, Sh3glb1, Plekhg1, Sulf2, Srp72, Akap10, Lrrc8c, Cul7, Fam162a, Pigx, Zfp157, Pdcd10,
Pou4f1, Sdccag8, Cd24a, Snx9, Cnih2, Hopx, Galnt6, Kbtbd4, Mad1l1, Eif2b1, B3galnt1, Plekhg2, Phlda3, Tcirg1, Ints5, Aldh4a1, Sox7, Acadsb, Hsd17b12, Ankrd52, Gm5464, Vps29, Arf3, Tatdn2, Cdc42,
Rest, Vstm2a, Fahd1, Cpeb2, Cmtm5, Nr2f6, Ywhaq, Ccni, Crygn, Lmbr1l, Tmem265, Me1, Mea1, Nuak2, Crkl, Lrfn4, Ints7, D130043K22Rik, Baiap3, Gne, Slc25a29, Mon1b, Actn4, Gm26620, Cbll1,
Erp29, Sptbn1, Lhb, Usp35, Hhat, 9130213A22Rik, Airim, Doc2b, Cdca8, Eif1ax, Plxna1, Itpk1, Hspd1, Rpap2, Lpp, Tmem38b, Ndrg4, Txndc9, Nsmce3, Ttc39d, 5730522E02Rik, Taf7l, Prss50, Slc68a2, Pdzd8,
Arhgef11, Nme1, Glt8d1, Ppp2r5e, Nudt17, Spns2, Chchd4, Hoxd1, Aunip, Abcg2, Arhgef40, Mdk, Mapkapk2, Kbtbd7, Noxo1, Ino80e, Prdx1, Ppp1r37, Eme2, Elovl2, Dnah10, Lmo2, Zfp850, Cpt2, Gna12,
Nceh1, Zfp280d, Cyb5rl, Mpz, Gabpb2, Ddx25, Etv3, Dis3l2, Atp1a1, Coq9, Hmmr, Gpx4, Inpp5e, Prss44, Sap30, Atf7, Fam234b, Cpsf3, Rasal3, Mettl25b, Gm10308, Phlda1, Acbd6, Odf2, Wdr5,
Eepd1, Pkn2, Psmd4, Dhrs13, Slc25a36, Pde8b, Slc66a1, Meaf6, Setd7, Dnajc1, Cmya5, Sav1, Rnf7, Chtf8, Shisa3, Cracd, Nhlrc3, Setd5, Ppp1r9b, Cspg5, Dalrd3, Zfp143, Espl1, Fbh1, Rnf44,
Mtg2, Tm9sf2, Klhl35, Pstk, Ndufaf2, Pole, Pomp, Heatr6, Ptcd2, Prn, Emc8, Xpo4, Kif9, Eif2ak3, Kctd21, Gm10549, Mapkbp1, Castor1, Acbd3, Rasl11b, Ep300, Gm10778, Kdm3b, Pomt1, Eml6,
Fnbp1, Mybl2, Mrap, Cog5, Cep104, Rab18, Psmd12, Ankrd34b, Pds5a, Sypl1, Dhdds, Cyren, Ramp1, Rpl13a, Fpgs, Ptgr2, Gpd2, Rab21, Dpy19l1, Rffl, Sfxn2, Bcat2, Snapc5, B3glct, Tmem74b,
Cbx5, Rnaseh2b, Fmnl1, Jade1, Nqo2, Srpk2, Prok2, Dmxl1, Hnrnpk, Dnajc6, Birc6, Kat6b, Unc5b, Supt16, Meiob, Rnf130, Syk, Eif4a3, Osgep, Emc10, Gpi1, Rbm14, Uba52, Lamc3, Large1,
Mocos, Gpc2, Washc4, Tle4, Xpa, Eif2b4, Socs5, Fbn1, Nbn, Srebf2, Pacs2, Rasa3, 1700001O22Rik, Stimate, Chd5, Slc35e1, Znhit2, Psme1, Tnfrsf21, St7l, Zmynd19, Nbeal1, Bbip1, Rab29, Exd1,
Relb, Wdhd1, Hagh, Cep83, Smpd5, Txnl1, Nfs1, Mrm2, Osbpl1a, Fign, Aar2, Pcyox1l, Gm7008, Rbm47, Septin11, Krtap28-13, Rgp1, Gtf3c5, Pms1, Emc9, Zfp354c, Agfg1, Dact1, Lats2, Ajap1,
Cox4i1, Sipa1l3, Kmt2a, Impdh2, Gna13, Tomm6, Dock3, Hrob, Ubap2, Pdcd2, Scn1b, Trpc6, Tsc2, Gramd4, Dhrs4, Jak2, Sod1, Gtf2a2, Tet2, Prom2, Ccdc106, Ndufaf5, Retreg1, Gnal, Prxl2a,
Esd, Slk, Dhx57, Rasgrf2, Tcea2, Lgalsl, Entrep2, Ppp1r12c, Atp6ap1, Slain1, Mrpl21, Tmem171, Mtln, Plxnc1, Ifi30, Tdrd3, Vipas39, Cfap184, Pde11a, Gnb4, Csrnp2, Hoxa10, Dennd6b, Smarcc2, E2f2,
Inka1, Dcaf13, Rbm48, Tma16, Iba57, Kif7, Ap5b1, Unc5a, Gli3, Gldc, Sppl2b, Ttpa, Becn1, Tbc1d22a, Tmcc2, Zfp251, Arhgef1, Ankhd1, Insig2, Cdc27, Ncstn, Brd4, Cdk20, Zfp800, Tnpo3,
Rela, Fadd, Snapin, Jmjd7, Zfand4, Tm9sf3, Dgkq, Ipo4, Agxt, Aspscr1, Asph, Ppp2r2b, Hmces, Slx1b, Lemd1, Mphosph9, Chtop, Syt2, Gdf9, Aldh16a1, Commd1b, Atp6v0c, Mtarc2, Tm2d1, Trip4,
Prpf18, Thrb, Dhps, Sigmar1, Jph3, Fam171b, Lepr, Sec63, Hipk2, Ncoa2, Cdkn2d, Cmtm8, Gskip, Phldb1, Caskin1, Ciart, Tsnaxip1, Arhgap10, Cluh, Slc33a1, Kifc3, Slc25a2, Glod4, Sugp2, Tmem260,
Gadd45a, Tmem116, Slc7a4, Ccdc77, Cxxc5, Igfbp4, Zfyve9, Lrig1, Ahsa1, Pip4k2a, Lekr1, Prkaca, Nfrkb, Cbfa2t3, Tdrd5, Agbl3, Pfkfb3, Cipc, Bccip, Mansc1, Plekhj1, Dcun1d1, Wbp11, Acer3, Gm27021,
Prdm5, Hddc2, 4933424G06Rik, Noc2l, Sf1, Wnt5b, Mrps15, Sarm1, Mdh2, Fam241b, Dedd, Fbn2, Epo, Snap91, Lsm6, Dctn5, Ak9, Myl12a, Nisch, Tprg1l, Ube2j1, Nudt1, Abitram, Tmf1, Ccsap,
Dhdh, Ilkap, Ska1, Adra1b, Fam78b, Zfp280b, Naa25, Pias2, Rreb1, Psme3ip1, Nup85, Elmod2, Ublcp1, Rrn3, Plekha2, Mttp, Wbp2nl, Aff4, Adgrb3, Gipc1, Anapc4, Mageb3, Pde4dip, Itpr3, Morf4l2,
Pdgfc, Lmo3, Mtnap1, Cnppd1, Bmpr2, Elavl1, Stard3nl, Farp1, Mob1a, Wwtr1, Rufy3, Rnf141, Llph, Tfdp2, Ephx2, Kcnt1, Ifitm10, Kif26a, Plagl2, Tstd1, Acat2, Thbs4, Nek1, Rft1, Mff,
Prpf3, Tafa4, Etl4, Cnbp, Dusp14, Npepps, Tmie, Trpm3, Nup107, Spry4, Atp6v1h, Ssr4, Wdfy3, Rbfox3, Fitm2, Mtmr10, AU040320, Ndufc1, Mib1, Spice1, Zfp266, Ralgapa1, Fem1b, Adgrb1, Commd3,
Rgs9, Ift52, Dlgap4, Ark2c, Gbe1, Tbx18, Brdt, Ndufaf8, Ppp1r3b, Ttll3, Mapk6, Ptpn3, Txndc11, Sptlc2, Abcb4, Cutc, Apbb1, Gm5617, Foxa3, Notch1, Trip12, Efcab9, Map3k8, Trank1, Rab23,
Eny2, Urb2, C2cd3, Rrp15, Zdhhc16, Sowahc, Adgrl1, Tedc2, Slc6a20a, Uvssa, Pdpr, Trappc6a, Tjp1, Chkb, Dixdc1, Dhcr24, Kctd12, Rpf2, Zfp276, Mrpl15, Gnl3, Crtc1, Sec24a, Ankrd10, Sox12,
Lrrcc1, Ndufb6, Pdcd7, Irf2bp2, Arl14ep, Ptpn4, Zswim5, Mief2, Mau2, 2610008E11Rik, Lrrc4, Npcd, Abcc1, Nkain2, Aebp1, Alkbh2, Ufsp1, Smad1, Gpr107, Nup205, Ggt5, Phykpl, Txndc17, Nipal2, Iqce,
Pnma2, Nectin1, Spo11, Psmg2, Runx1t1, Nfe2l2, Slc9d1, D930020B18Rik, Rbmxl1, Tenm3, Cct6b, Tpp2, Rfc1, Vps4a, Stk39, Slc27a6, Mrrf, Zfp661, Myo5a, Psme4, Ndufb11, Hnrnpll, Zc3h6, Mafb, Nipa2,
Hyal3, Elp2, Stk25, Zfp866, Atm, Synpo, Sar1a, Ssbp2, Gabarapl2, Chn2, Paf1, Cblc, Zfp768, Hcn3, Alg5, Slc22a15, Zmym2, Rnft2, Ctnna1, Sap25, Ppic, Aldh9a1, Gucy1a2, Tmem132a, Ywhag,
Rps15, Rdh5, Il10rb, Pcyt2, Ociad1, Lrrk1, Derpc, Sinhcaf, Klf5, Psph, Fibcd1, Gpr83, Lrrc8b, Mex3b, Cdk12, Slc75a1, Acvr2b, Aard, Arpp19, Polr3g, Zfp422, Keap1, Tgfbrap1, Gsk3a, Tbrg4,
Ube2m, Galnt3, Pde4d, Cbarp, Ywhae, Trim44, Tmem167, Phf3, Pde4c, Mtf1, Gabpb1, Surf2, Barx1, Mmp28, Megf10, Castor2, Galnt1, Coa8, Clpb, Rps19, Mrm3, Zfp786, Ndufaf6, Rnf11, Senp8,
Tshz2, Phf21b, Nrf1, Prpf39, Mrpl18, Kansl2, Sack1e, Hirip3, Mthfsd, Trnp1, Plekha7, 2310022A10Rik, Slc13a3, Arfip2, Klc2, Faap100, Svil, Pgpep1, Aatk, Il6st, Hip1r, Add3, Rap2a, Uck1, Aaas
